Organism: Rattus norvegicus
Source: Alliance of Genome Resources disease annotations
Evidence codes: IEA electronic annotation

Associated genes (3):
- Polg (DNA polymerase gamma, catalytic subunit): implicated via orthology, IEA based on PolG1 (Dme)
- Polg2 (DNA polymerase gamma 2, accessory subunit): implicated via orthology, IEA based on POLG2 (Hsa), PolG2 (Dme)
- Twnk (twinkle mtDNA helicase): implicated via orthology, IEA based on mtDNA-helicase (Dme)

Disease: autosomal dominant progressive external ophthalmoplegia with mitochondrial DNA deletions 4
A chronic progressive external ophthalmoplegia that has material basis in heterozygous mutation in the POLG2 gene on chromosome 17q23.3.
Identifier: DOID:0111525
Synonyms: PEOA4; progressive external ophthalmoplegia, autosomal dominant 4
Parent terms: is a autosomal dominant disease; is a chronic progressive external ophthalmoplegia
